C5-methylcytidine-containing RNA reader activity
Dictyostelium discoideum, Gene Ontology annotations

A protein adaptor that recognizes and binds an RNA molecule modified by C5-methylcytidine.

Identifier: GO:0062153
Parent terms: is a protein-RNA adaptor activity
Aspect: molecular function
Evidence codes: IBA biological aspect of ancestor

Genes annotated directly (1):
- DDB_G0288137 (mitochondrial glycoprotein family member): enables, IBA
